Organism: Homo sapiens
Source: ChEA3 tissue library, innate immunity
Content: genes co-expressed with the factor in samples of this tissue

Co-expressed genes (300):
NID2, LRRN4, KRT8, ARSI, KRT18, KRT19, PAPPA, GPR87, TSPAN8, ADAMTS19, HMGA2, GDF6, BNC1, HAPLN1, COLEC10, HOXC8, TYRP1, TAGLN, AADAC, DSC3, PITX2, TFPI2, HOXB9, KRT7, HOXD10,
MAGEA2B, HSPB8, CPA4, NKX2-5, NPPB, DKK1, PEAR1, RGS5, TMEM200A, ANXA10, TEK, ADGRG6, FOXC2, LUM, TBX3, ACTA2, FSHR, PHLDB2, MYRF, CHRM2, HOXD9, PXDN, SERPINH1, TRIM55, ADAMTS12,
MFGE8, CNN1, SSTR1, KDELR3, ADAMTS1, FRMD6, CCN1, FOXL1, ZSWIM5P3, NNMT, GPX8, MYL7, BDKRB1, MYOCD, NTF3, HAND1, AC004231.7, KISS1, FBLIM1, OR51B4, TRABD2B, LOX, CREB3L1, ADGRL4, TBX2,
BMP4, SPRR2F, CDH11, SERPINE1, MAGEA3, GATA6, ITGA1, GKN1, CRLS1, PRSS35, SLCO2A1, SERTM2, KDR, PHOX2A, ACTG2, RP11-468N14.7, CHSY3, RP11-468N14.6, RP11-411G2.1, NPNT, MYL9, GPC6, JPH2, MAGEA2, ITGA2,
PARVA, COL18A1, IL33, EVA1A, FKBP10, CCDC80, MFAP5, GDF2, CTHRC1, DLC1, RAB27B, KRTAP2-3, TMPRSS11E, MSRB3, TPM1, SOD3, RP11-1059L18.1, MYOZ2, SHC1, MXRA8, HAND2, HOXD13, SOX17, CD248, VTN,
LMCD1, CDH5, HOXC6, SLC22A3, HOXC9, FOXD1, RP11-27G13.4, RSPO3, ODAM, RGS4, IKBIP, ARSJ, POSTN, OR10Y1P, DSP, LAMB1, NRK, MAB21L2, EGFLAM, MGARP, RP11-64D22.5, PRKCA, RPL29P19, KRT8P8, CAVIN1,
ITGB1, AJUBA, CCN2, PRSS23, TPM2, SH2D4A, CPZ, SYDE1, HOXD11, LMO7, CALD1, LOXL2, FKBP14, SCARF2, MEST, ANKRD1, MAGEA12, LIMS4, MYCT1, AQP1, RP11-415I12.2, PRDX6, FLT1, ERRFI1, ADAMTS9,
HEG1, THSD1, LRRC4, FBLN2, MCAM, IGFBP7, MCFD2, THY1, NTS, GULP1, LCN1, NXPE2, WNT2, EFEMP2, LAYN, OSMR, RSPO4, BMP10, VEGFC, BDNF, TGFB1I1, SRPX2, GNG11, ARF4, APCDD1L,
ITGA11, IL6ST, AADACP1, B4GALT6, DAB2, ANLN, TMIGD3, MFAP2, CKAP4, AMOTL2, NTF4, HSPG2, PYGL, PLN, DIAPH3, GPR176, IL11, CD93, REXO2, DSTN, FSTL1, ROR2, FCGR2A, FILIP1L, MYLK,
IFNWP19, HOXB6, GALNT10, TBX18, PRAC1, LYPD6B, MICAL2, CACNG6, CCL13, RP11-359E7.3, KDELR2, DCBLD2, S100B, PLOD2, ACTC1, JPH1, LMOD1, DSG2, TMEM98, FBN1, FDCSP, LURAP1L, TBX20, VASN, DCBLD1,
COL4A6, P3H3, FLNC, MYL3, TEAD3, F2RL2, ITGB1BP2, SYNPO, RP11-366M4.6, GJA1, LRIG3, IGF2BP1, FHL2, OBP2A, BTG4, SEC23A, EXT1, YIPF5, ACE2, IP6K3, TMEM26, IGF2, MMD, BMP2, LAMC1,
ITGB6, MMP28, LYPD6, ANXA8, SEMA4C, HMCN1, GPR34, TM6SF2, GCNT1, TWF1, CFL2, CRIM1, STC2, S100A16, P2RY12, RHOD, ATP1B1, IGF2BP3, SULF1, ARHGAP23, DCPH1, TPBG, CLMP, RAD21L1, CCN4

Transcription factor: GATA4 (GATA binding protein 4)
